GO term: amylin receptor 1 signaling pathway
Species: Mus musculus
Database: Gene Ontology annotations
Description: The series of molecular signals initiated by an extracellular amylin, or another ligand, combining with an amylin receptor 1 (AMY1), a G protein-coupled receptor complex, on the surface of the target cell. Other ligands that have been shown to initiate the AMY1 signaling pathway include the calcitonin related peptide (CGRP) and adrenomedullin (AM/ADM).
Identifier: GO:0150059
Synonyms: AMY1 signaling pathway
Parent terms: is a amylin receptor signaling pathway
Aspect: biological process
Evidence codes: IEA electronic annotation; ISO sequence orthology

Genes annotated directly (4):
- Ramp1 (receptor (calcitonin) activity modifying protein 1): acts upstream of or within, ISO | involved in, ISO
- Calcr (calcitonin receptor): involved in, IEA; ISO
- Calca (calcitonin/calcitonin-related polypeptide, alpha): involved in, ISO
- Iapp (islet amyloid polypeptide): acts upstream of or within, ISO | involved in, IEA; ISO
